Organism: Homo sapiens
Source: Human Reference Atlas ASCT+B tables
Organ: thymus
References: https://doi.org/10.1126/science.aay3224; Pearse G. Normal structure, function and histology of the thymus. Toxicol Pathol. 2006;34(5):504-14. doi: 10.1080/01926230600865549. PMID: 17067941.; https://doi.org/10.1080/01926230600865549

Protein markers (3):
- CD19+
- CD27+
- IRF4+

Cell type: plasmablast, thymus
Located in: corticomedullary boundary of thymus
